Organism: Mus musculus
Source: miEAA, GO Annotations indirect mature

microRNAs (18):
mmu-miR-129-5p, mmu-miR-574-5p, mmu-miR-466j, mmu-miR-466m-5p, mmu-miR-210-3p, mmu-miR-382-5p, mmu-miR-669m-5p, mmu-miR-466i-5p, mmu-miR-466d-5p, mmu-miR-5098, mmu-miR-5116, mmu-miR-345-5p, mmu-miR-466n-5p, mmu-miR-3086-3p, mmu-miR-466k, mmu-miR-1930-5p, mmu-miR-466l-5p, mmu-miR-466h-5p

microRNA set: positive regulation of protein oligomerization (GO:0032461)
